EGFR T790M mutant (EGFR T790M)
Therapeutic Target Database, successful target

Gene: EGFR
Synonyms: Receptor tyrosine-protein kinase erbB-1 T790M mutant; Proto-oncogene c-ErbB-1 T790M mutant; HER1 T790M mutant; Epidermal growth factor receptor T790M mutant; ERBB1 T790M mutant; ERBB T790M mutant
Class: Kinase
EC number: EC 2.7.10.1
Function: Receptor tyrosine kinase binding ligands of the EGF family and activating several signaling cascades to convert extracellular cues into appropriate cellular responses. Known ligands include EGF, TGFA/TGF-alpha, AREG, epigen/EPGN, BTC/betacellulin, epiregulin/EREG and HBEGF/heparin-binding EGF. Ligand binding triggers receptor homo- and/or heterodimerization and autophosphorylation on key cytoplasmic residues. The phosphorylated receptor recruits adapter proteins like GRB2 which in turn activates complex downstream signaling cascades. Activates at least 4 major downstream signaling cascades including the RAS-RAF-MEK-ERK, PI3 kinase-AKT, PLCgamma-PKC and STATs modules. May also activate the NF-kappa-B signaling cascade. Also directly phosphorylates other proteins like RGS16, activating its GTPase activity and probably coupling the EGF receptor signaling to the G protein-coupled receptor signaling. Also phosphorylates MUC1 and increases its interaction with SRC and CTNNB1/beta-catenin. Plays a role in enhancing learning and memory performance.

Drugs by highest clinical status
Approved: Osimertinib
Patented: PMID27774824-Compound-Figure9Example2down (inhibitor)
